# alpha-linolenic acid (ALA) metabolism

Organism: Homo sapiens
Source: Harmonizome dataset Reactome Pathways 2014
Set type: pathway

Genes (11):
ABCD1, ACAA1, ACOT8, ACOX1, ACSL1, ELOVL2, ELOVL5, FADS1, FADS2, HSD17B4, SCP2

Link: http://www.reactome.org/PathwayBrowser/#/R-HSA-2046106
